Organism: Mus musculus
Source: UniBind robust binding sites
Method: ChIP-seq peaks with a well-placed motif match, within 1000 bases of a transcription start site; from most of the collection's experiments

Genes with a site, most supported first (182):
Lactb2, Coq10b, ENSMUSG00000103030, Agfg1, ENSMUSG00000093782, Rab3gap1, Ctse, Axdnd1, Dedd, Psen2, Gm37267, H3f3a, H3f3aos, Samd5, Ggt5, Cabin1, Chpt1, Gm48882, Cradd, Ppp1r12a, Mbd6, ENSMUSG00000092593, Nab2, ENSMUSG00000040195, Ccdc117,
Rpsa-ps3, Pus10, Pex13, Rel, Rai1, Pitpnm3, Mnt, Tlcd1, Mir7653, B230206L02Rik, Rsad1, Cyb561, Gm9910, Taco1, ENSMUSG00000085255, Amz2, Tmem94, Sphk1, Septin9, Gm11773, Metrnl, Gm47391, Gm36495, Plekhg3, Mir5135,
Dglucy, Zbtb42, Gm47732, Rpl15, Nkiras1, Kat6b, Nup58, Kpna3, Fdft1, Sox7, ENSMUSG00000114446, Ebag9, Eif3d, Triobp, Micall1, Gm26569, Nrip1, Hemk2, Hagh, Fahd1, ENSMUSG00000106106, C3, 2010106C02Rik, Dsc2, Malat1,
ENSMUSG00000043488, Neat1, ENSMUSG00000098986, 2410080I02Rik, Exoc6, Entpd1, Ldb1, Dusp5, Gm50394, Gm50100, Echdc3, Agpat2, Crat, Ptpa, St6galnac6, Gm13470, Cry2, Trim44, Naa20, Sox12, 6820408C15Rik, Zcchc3, Gm14216, Eif2s2, 1700060C20Rik,
Adig, Gm14321, ENSMUSG00000087382, Tpd52, Gm43834, Mecom, ENSMUSG00000085702, Skil, Mir8120, Gm37131, Glt28d2, Gm37240, ENSMUSG00000106508, Gm29560, Rbm15, Dph5, A930005H10Rik, Sec24b, Ttpa, Aqp3, Ube2r2, Npr2, ENSMUSG00000092675, Pgap4, Inip,
Pgm1, Pde4b, Mast2, Nr0b2, Capzb, Prkag2, 2900005J15Rik, ENSMUSG00000077696, Tbc1d1, Hsd17b11, Pole, Pxmp2, Ubc, Gm10382, Mir7228, Por, Gtf3a, Gm15408, Pdk4, Mdfic, Ahcyl2, Mad2l1, Uroc1, Frmd4b, Pparg,
Crebl2, Cebpg, ENSMUSG00000108333, Zbed5-ps, ENSMUSG00000053081, Usp31, Stx4a, Htra1, Acadsb, Ikzf5, 9430038I01Rik, Nadsyn1, Dhcr7, Map2k7, Gm49320, Proz, ENSMUSG00000109603, Stox2, Jund, ENSMUSG00000080058, Gm45640, Bkgd, Tmem25, Gm48702, Etfa,
Map2k1, Bcl2l10, Setd2, Plcd1, Myrip, Mtm1, Ikbkg

Transcription factor: Esr2 (estrogen receptor 2 (beta))
